# AHRR (aryl hydrocarbon receptor repressor)

Organism: Homo sapiens
Source: ChEA3 tissue library, upper GI
Content: genes co-expressed with the factor in samples of this tissue

Co-expressed genes (300):
RPL7AP4, LDHAP4, AC068657.2, HNRNPA1P36, DAMA-236L13.20, HCG4, RP11-383J24.2, CBY2, CTB-60B18.23, DUSP9, RAG1, RYKP1, ASS1P12, AL034550.1, VPS35P1, RASGEF1A, RP4-669P10.19, SENP3-EIF4A1, ABCF2, TAF4, RP13-39P12.2, RPL17P2, RAC1P5, RP11-1152B5.1, RP11-365D23.2,
RP11-471J7.1, RP11-485M7.1, NCAPH, ZDHHC20P3, ENTR1, RP11-681H10.1, CTD-2265D6.2, ST6GALNAC4P1, RNPS1P1, VAV2, AC091492.2, GHDC, TCP1P1, CLPTM1L, PSTPIP2, RP11-577H5.5, NUFIP1P1, FCRLA, AC005307.3, VN1R74P, KRT8P3, TVP23C-CDRT4, ADRA1B, ADRM1, UBQLN4P1,
ACTG1P20, GGT7, PFN1, CDC25B, CORO7-PAM16, RPL12P41, CKAP5, VAX2, SLC7A5, CDCA8, BZW1P1, SUMF2, NFKB1, EIF3FP3, ACSL3, GJA3, FOLR1, SLC3A2, SRMS, EBI3, PKDREJ, RPL21P67, TEX19, RPL30P7, TLX1,
GAPDHP65, RP11-486B10.4, CTD-2339M3.1, YWHAZ, SREBF1, GAPDHP25, PCNPP1, HOXA9, STAT1, SNRPFP1, MRPS22, RP11-146E13.5, PTTG3P, MS4A6E, POTEF, KCNK13, RFWD3, RP3-341D10.1, IRX2, RP11-630I5.1, COL17A1, NSUN2, RPS26P4, CTC-432M15.3, PSME2P2,
SLC39A1, RP11-147K6.1, RP11-989E6.13, HNRNPA1P2, ULBP3, PAX7, AL021546.6, SPCS2P1, CSE1L, FERMT1, CD44, ELF4, SAPCD2, RP11-383F6.1, RPL12P31, KRT8P18, AC009091.1, LPCAT1, CCDC187, HMX1, DARS2, PKD1L2, HNRNPA3P12, DCANP1, CICP9,
SNX5P1, MTCO1P28, NR2E1, AF228730.13, TPT1P10, RP11-61N20.3, HOXD11, RPS7P12, SERBP1P3, SSTR5, RPS15AP40, TSSK6, RPS24P7, CXorf49, CXorf49B, STRADBP1, AGPAT2, RPL7AP58, SCD, NFS1, HOXD13, AP000949.1, DDI2, CUBNP2, NEK2P4,
KRT8P14, KRT9, CTD-2396E7.7, RP11-815J4.7, CTD-2182N23.1, INSM2, YWHAZP4, XRCC6P2, FAM90A14, YWHAZP2, PACSIN3, SLC9A3P2, HDGF, FAM90A5, FAM90A15, EIF4A1P10, TOMM34, FAM90A9, RP11-374M1.10, RP11-262H14.5, IRAK1, KIFC1, PPP6C, FAM90A16, FAM90A18,
FAM90A19, RP11-244F12.1, EMX1, FAM90A3, RP11-613C6.4, TSHB, ANXA2P1, SSU72L5, KRT8P13, CITED4, VN1R12P, SSU72L2, TIPE2, CCT6A, HS3ST2, IQCJ-SCHIP1, ITGB4, TRPC5, ITGA6, KRT17P3, PADI3, ADCY7, RP11-835E18.4, ACTBP1, STK24P1,
ACTBP2, VOPP1, SACK1D, GLIPR1L1, PGAM1P7, HNRNPA3P1, MTFR2, KCNN4, MKI67, RP11-751K21.1, NECAB2, OAS3, EGFR, FIBCD1, XRCC6P5, LAMP2, SCDP1, UBE2SP1, XRN2, AC079807.1, RP11-500M8.7, RPL4P1, RP4-734P14.4, ALX4, CCT5,
FOXM1, INS-IGF2, KPNA2, CEP55, YBX1P2, STXBP2, NOLC1, CEBPB, MAGEB16, FAM53A, NPM1P47, CDH3, SHMT2, HSPD1P5, KCNJ5-AS1, TIGD3, TUBBP10, RP11-613M5.1, LRRC47, MYOF, ACTG1P11, ACTG1P2, EEF1A1P16, SOX5P1, DAZAP2,
NUTM1, EIF4A1P4, KRT8P48, RP11-104D3.2, KRT8P7, EIF5A, SLC25A5P5, DNAJC2, POM121, NRL, KIRREL1, HK2P1, GEMIN8P4, AMH, LMNA, HNRNPAB, EIF4A1P7, KRT8P9, CTB-85P21.1, RP11-540B6.2, CAV1, LACC1, ALG1L6P, GAPDHP21, HMGA1P1,
EFHD2, HSPD1, GARS1, YWHAG, STPG3, RNASE10, GAPDHP38, CTD-2033A16.2, CTD-2550O8.5, STIP1, NRG1, ALAS1, KLF2P1, MTHFD2, PPP1R26, ISG20L2, XAB2, EIF5AP4, ANXA2P3, DUSP5P1, GPBAR1, AC005336.4, YTHDF1, WNT3A, RP1-228H13.2
